# regulation of skeletal muscle satellite cell proliferation

Organism: Homo sapiens
Source: miEAA, miRPathDB GO Biological process mature

microRNAs (6):
hsa-miR-125a-5p, hsa-miR-152-3p, hsa-miR-629-5p, hsa-miR-148a-3p, hsa-miR-125b-5p, hsa-miR-29b-3p
